Organism: Homo sapiens
Source: Human Phenotype Ontology gene annotations
Further genes annotated only to more specific terms: 612

Genes with this phenotype in their diseases (15):
- CRIPT (CXXC repeat containing interactor of PDZ3 domain): Rothmund-Thomson syndrome type 3 (OMIM:615789)
- CSPP1 (centrosome and spindle pole associated protein 1): Joubert syndrome with Jeune asphyxiating thoracic dystrophy (ORPHA:397715, occasional)
- DYNC2H1 (dynein cytoplasmic 2 heavy chain 1): asphyxiating thoracic dystrophy 3 (OMIM:613091)
- GDF5 (growth differentiation factor 5): acromesomelic dysplasia 2A (OMIM:200700)
- HOXD13 (homeobox D13): brachydactyly-syndactyly syndrome (OMIM:610713)
- HS2ST1 (heparan sulfate 2-O-sulfotransferase 1): neurofacioskeletal syndrome with or without renal agenesis (OMIM:619194, 2/4)
- KIAA0586 (KIAA0586): Joubert syndrome with Jeune asphyxiating thoracic dystrophy (ORPHA:397715, occasional)
- MEGF8 (multiple EGF like domains 8): MEGF8-related Carpenter syndrome (OMIM:614976, 4/5)
- NEXMIF (neurite extension and migration factor): X-linked intellectual disability, Cantagrel type (OMIM:300912, 1/1)
- PIGS (phosphatidylinositol glycan anchor biosynthesis class S): glycosylphosphatidylinositol biosynthesis defect 18 (OMIM:618143, 1/4)
- RNU4ATAC (RNA, U4atac small nuclear): Roifman syndrome (OMIM:616651, 6/6)
- ROR2 (ROR family WNT receptor 2): autosomal recessive Robinow syndrome (OMIM:268310)
- TAF1 (TATA-box binding protein associated factor 1): intellectual developmental disorder, X-linked, syndromic 33 (OMIM:300966, 3/10)
- TBC1D32 (TBC1 domain family member 32): Alsahan-Harris syndrome (OMIM:621307, 1/6)
- TBX5 (T-box transcription factor 5): Holt-Oram syndrome (OMIM:142900, 31/58)

Genes in whose patients this phenotype was looked for and not seen (1):
- PDGFRB : ocular pterygium-digital keloid dysplasia syndrome (OMIM:621091, 0/3)

Phenotype: Short digit
One or more digit that appears disproportionately short compared to the hand/foot, whereby either the entire digit or a specific phalanx is shortened.
Identifier: HP:0011927
Parent terms: is a Abnormal digit morphology
Child terms with annotated genes: Brachydactyly (395); Short toe (120); Short finger (341)
